Organism: Homo sapiens
Source: ChEA3 tissue library, prostate
Content: genes co-expressed with the factor in samples of this tissue

Co-expressed genes (300):
TNRC18, GIGYF1, BICRA, LENG8, SYMPK, SETD1B, TUBGCP6, SNRNP70, MAPK8IP3, NCOR2, PKD1P6, FOXP4, GAK, PRR12, NISCH, PKD1P1, DMWD, MAU2, MLLT6, CIC, RP11-958N24.1, SGSH, SAMD4B, RTEL1-TNFRSF6B, KMT2D,
MZF1, DNAH1, PKD1, DOCK6, SIN3B, MYO9B, CYTH2, SH2B1, PIP5K1C, EXD3, SGSM2, MBD6, SIPA1L3, ZMIZ2, COL18A1, MAN2C1, EP400, CABIN1, AP5Z1, PLXNB2, KDM4B, SRCAP, ULK1, HSF4, MYO15B,
EHMT1, WNK2, ZC3H7B, PPP6R2, SRRM2, FBRSL1, LRCH4, LRP1, PNPLA7, DTX2P1, DMPK, TRAPPC12, PLEKHM1P1, PIEZO1, FBRS, SYNGAP1, BAHCC1, CICP14, CUL9, RP11-274B21.3, RP11-5A19.5, PLXNB1, CRAMP1, GABBR1, TAF1C,
FHIP2B, ARHGEF1, RP11-192H23.4, BCAM, ARHGEF17, SEC16A, FAM193B, ZNF444, PRKD2, TSC2, ZNF335, TSPOAP1, AKT2, WHRN, PACS2, CSNK1D, RP11-274B21.4, MGRN1, CAMSAP3, ARHGAP33, CYBC1, LTBP4, PPP1R12C, PLXNA3, RAI1,
ZC3H4, ZNF276, AKAP17A, ZBTB4, SUGP2, IDUA, ZZEF1, MAML1, AKNA, SHANK3, PNKP, ZNF316, SDHAP2, PILRB, PTPN23, TNK2, TBC1D17, EVC, BRD4, TNS2, HDAC7, PACS1, SLC12A4, EME2, MAFK,
HDAC4, ADCY6, TNS1, RP11-514P8.6, RP11-1212A22.1, SNED1, IGSF9B, ZSCAN18, RAB11FIP3, MEGF8, TSNARE1, RABEP2, NEIL1, PTPRS, FBXL8, PI4KAP2, NCKAP5L, TMEM63A, MLXIP, GRAMD1A, GTPBP1, MYO18A, SLC27A1, LTBP3, D2HGDH,
PPP1R37, PER1, TEAD3, BBS5, JUND, SMARCC2, DLGAP4, STAG3L3, PRRC2B, CCDC57, LZTR1, CASKIN2, ZDHHC8, KLHDC4, GGA1, SHC2, CDK10, DIP2A, CCDC9, LRP5L, TEP1, ACIN1, TRPM4, ABL1, CSAD,
PTOV1, ATF6B, CAPN15, TTYH3, PHLDB3, FOXK1, CEP170B, USP20, FLYWCH1, PICK1, SEMA4C, TRPV1, CTIF, UVSSA, KATNIP, TCF25, TPCN1, CYTH1, CLASRP, MCM3AP, PROSER3, FLNA, PML, MECP2, ANO7,
DHX34, SLC16A8, RARA, CREBBP, ADD1, RREB1, DNM2, NUCB1, EGLN2, CNOT12, COL27A1, SRF, SORBS3, CAMTA2, WDR90, NUMA1, NECTIN2, PROB1, BRD1, LMF1, SLC25A42, SEMA4D, NPDC1, STAG3L5P, HECTD4,
FZR1, DGKD, BAZ2A, MTMR3, FAM193A, TYK2, NBEAL2, CUX1, TEPSIN, INO80E, C15orf40, KLHL29, TRRAP, ABR, ATN1, DOT1L, ABCC10, MED25, ARFGAP1, SOX13, B3GAT1, AMDHD1, NFIC, HIC1, CYP2D6,
TBC1D8, RHBDF1, NUMBL, TJAP1, ASXL1, CHRD, MTCL2, CALCOCO1, STAT6, PLIN4, NPIPA1, SPEG, ZBTB47, PI4KA, RAPGEF1, JUNB, TAPBP, IQSEC1, MUM1, CCDC88C, SYT7, ADGRA2, TOM1L2, MICAL3, POLR3E,
ASPSCR1, REXO1, SNX33, DBNL, RP11-216M21.1, RPTOR, ZNF516, EXOC7, SYNPO, HERC2, ELN, SPTAN1, SPPL2B, PHF2, BOC, IRS1, DTX2, SUN2, EPN1, MEF2D, CSNK1E, SLC23A2, PLEKHG2, PPP1R13B, UNK

Transcription factor: KMT2B (lysine methyltransferase 2B)
